Organism: Homo sapiens
Source: Harmonizome dataset GO Biological Process Annotations 2023
Set type: biological process
Association: gene-biological process associations from curated gene annotations
Measurement: association by literature curation

Genes (8):
C2, C3, C4A, C4B, CCL2, CD300LF, HMGB1, TGM2

Gene set: regulation of apoptotic cell clearance
Any process that modulates the frequency, rate or extent of apoptotic cell clearance. (Gene Ontology, GO_2000425)
Link: http://amigo.geneontology.org/amigo/term/GO_2000425
